Disease: xeroderma pigmentosum group A
Species: Saccharomyces cerevisiae S288C
Database: Alliance of Genome Resources disease annotations
Description: A xeroderma pigmentosum characterized by involvement of the central and peripheral nervous systems in addition to cutaneous lesions that has material basis in caused by homozygous or compound heterozygous mutation in the XPA gene on chromosome 9q22.
Identifier: DOID:0110843
Synonyms: xeroderma pigmentosum 1; xeroderma pigmentosum complementation group A; xeroderma pigmentosum I; XP1; XPA; XPA-RELATED CONDITION
Parent terms: is a xeroderma pigmentosum
Evidence codes: IEA electronic annotation; IMP mutant phenotype; ISS sequence or structural similarity

Associated genes (2):
- RAD1 (ssDNA endodeoxyribonuclease RAD1): implicated via orthology, IEA based on xpf-1 (Cel)
- RAD14 (DNA repair protein RAD14): implicated via orthology, IEA based on XPA (Hsa), Xpa (Mmu) | implicated, IMP PMID:28860187; ISS based on XPA (Hsa) PMID:28860187
